Organism: Homo sapiens
Source: DisGeNET, all sources
Class: Finding

Score 0.1 to 0.3 (21):
- CHAT (choline O-acetyltransferase)
- COL13A1 (collagen type XIII alpha 1 chain)
- MT-ATP6 (mitochondrially encoded ATP synthase 6)
- MT-ND1 (mitochondrially encoded NADH dehydrogenase 1)
- MT-ND2 (mitochondrially encoded NADH dehydrogenase 2)
- MT-ND3 (mitochondrially encoded NADH dehydrogenase 3)
- MT-ND4 (mitochondrially encoded NADH dehydrogenase 4)
- MT-ND5 (mitochondrially encoded NADH dehydrogenase 5)
- MT-ND6 (mitochondrially encoded NADH dehydrogenase 6)
- MT-TK (mitochondrially encoded tRNA lysine)
- MT-TL1 (mitochondrially encoded tRNA leucine 1 (UUA/G))
- MT-TV (mitochondrially encoded tRNA valine)
- MT-TW (mitochondrially encoded tRNA tryptophan)
- MYO9A (myosin IXA)
- SLC18A3 (solute carrier family 18 member A3)
- SLC25A1 (solute carrier family 25 member 1)
- SNAP25 (synaptosome associated protein 25)
- VAMP1 (vesicle associated membrane protein 1)
- SLC5A7 (solute carrier family 5 member 7)
- SYT2 (synaptotagmin 2)
- AGRN (agrin)

Disease: Episodic respiratory distress
UMLS: C1844945
